Relations of Homo sapiens CRISPLD2 in curated interaction databases, through Pathway Commons

CRISPLD2 interacts with HSP90AB1 (BioGRID) [PMID 26186194]; IQCB1 (IntAct/BioGRID) [PMID 21565611].